hsa-miR-34b
Homo sapiens, Harmonizome dataset TargetScan Predicted Conserved microRNA Targets

Link: http://www.targetscan.org/cgi-bin/targetscan/vert_70/targetscan.cgi?mirg=hsa-miR-34b
Set type: microRNA
Association: target gene-microRNA associations predicted using conserved miRNA seed sequences
Measurement: association by computational motif search

Genes (354):
L3HYPDH, AKTIP, AMER1, FURIN, FOXP1, SLITRK3, GRB2, OSTC, MIA2, RPRD1A, ZMYM6, NCKAP1, FNDC7, TAF5, BNIP3L, ZNF879, MRAS, ZZZ3, MYT1L, PLA2R1, CCND2, RTKN2, CNTN3, YWHAG, ITM2B,
GPR137C, ZBBX, PJA2, NUFIP2, CASK, SPAG1, MTHFD2, SF3B1, ARRB1, PUS7L, RAB40B, ACVR2A, ZNF423, PHF8, CALCOCO2, KBTBD6, GPATCH8, RNF185, CYRIB, ZNF396, KIF3B, DHX9, TTC9, CDH6, DTNA,
GABRB2, MAP2, CNGB1, LAMP1, MAPRE1, MAGT1, CHAF1B, CREB3, SERPINF2, AHCYL2, ZGPAT, ENC1, INSIG1, PDGFA, PRKAR2B, PBRM1, CLINT1, SETD6, BHMT2, EHMT1, UTP14C, MYRIP, SEC63, NSL1, ZNF691,
YPEL2, SNAP25, HACD3, DGKD, GOLGA1, LPP, PTPRE, ITGA2, FBXO25, KANSL1, SCD5, XPR1, DPY19L4, C1orf94, DNAJC21, PCYOX1, ASAP2, HSF5, MTUS1, SAR1A, LEMD3, ANOS1, SNCA, CHD2, NIBAN1,
RAB27B, PIK3R3, TLNRD1, C1GALT1, NAA30, DTWD1, CCNDBP1, TMEM26, PCDH17, SPART, PXYLP1, DDX5, EIF2S2, LARP1, PATL1, DCC, FOXG1, ZCCHC8, EIF4E, FBXO48, CELF1, CLK4, PDP2, RELN, ACSL3,
GNS, TENT4B, NRIP1, CTNS, TM9SF3, AEBP2, CPNE3, DPP8, HERC3, LAMP5, FNDC3A, BACH2, LIN54, CDK17, SETD1A, RAP1B, NUP50, PCDH19, NAMPT, ZBTB18, BRINP2, RNF180, HSDL1, GPRASP3, SEC23IP,
ZNF367, PCBP1, ATXN2, CERS5, LYST, RAMP1, ZC3H6, PIK3AP1, EEIG2, UBE2O, TFE3, CDYL2, IMPACT, DDX3X, RREB1, SLC6A15, CEP104, TGFA, PPP6R3, CD53, SF1, PTGER3, PPP1R9A, CCDC71L, UBE2N,
PCDH18, PHB2, GRIP2, FKBP1A, RAB2A, MMP24, CHD9, SLC39A11, IFT57, USP14, PDGFB, SLC39A10, CORO2B, LIMCH1, BTRC, MYCL, SCARB2, RGS22, MEIS2, TRPC6, TANC2, PTPRJ, UNKL, APOBEC4, FIGN,
CTNNA1, SMAD5, CUX1, KDM2A, M6PR, FLRT2, SHISA2, LRAT, MARCKS, INHBE, TSHZ3, FHIP2A, STRN, DCAF12L2, KY, EMX2, RBM12, DCP2, SMURF1, HCN4, PHF21A, BLOC1S5, ZNF345, UCHL5, SPATA2,
CUL3, NBEA, CPLX1, SPTBN2, OLA1, CHURC1, SCHIP1, IQCJ-SCHIP1, ARX, PCBP2, PLEKHF2, PPP1CB, PRKD3, BCAT1, NEXMIF, TIA1, GALNT7, DCUN1D4, AP3D1, CLVS1, CCDC6, POLR2F, MBNL2, PAPOLG, CD47,
LGSN, PRDM16, TRAF3, ARRDC3, CPEB3, CANT1, FAM120A, OGT, STK24, AZI2, ATAD1, ZNF664, GPD2, TNPO1, NAALADL2, RMI2, DHDDS, SHMT2, ATXN10, GAB1, LRPPRC, INO80D, RDH10, UBE2M, CYLD,
SP3, VTI1A, TMEM107, PARVA, CYBRD1, ARHGEF9, SMG1, UBE2W, WASF2, MXD1, SOCS7, EVI2A, PUM2, CREBZF, SMAD3, BICD2, MTMR12, MIPOL1, ADRA2B, SLC39A7, WAC, DCAF10, LONRF2, AAK1, PURA,
MRTFB, SELENOT, RPS6KA6, CCND1, TRMT5, LRATD1, MMAA, PGAP1, CELF2, KLHL28, ZNF449, NFIA, RPGRIP1L, RICTOR, ACVR1C, ARHGAP26, ANKRD12, RRP7A, DGKB, HIPK1, DDX6, RLIM, ZSCAN30, CEP41, YAF2,
TRIM33, C1orf21, MKLN1, QKI, RAB3B, ONECUT2, DNAAF9, FBXL17, VPS53, ARC, TMTC3, TMED5, OTUD4, YIPF6, NPAS3, GABRA4, SYNCRIP, HIF1AN, DNAL1, NOTCH2NLA, BCL2L15, SH3TC2, GSK3B, GPR26, SECISBP2L,
FBXO45, B4GALT5, RNF169, RSBN1
